ZNF454 (zinc finger protein 454)
Homo sapiens, ChEA3 tissue library, liver

Content: genes co-expressed with the factor in samples of this tissue

Co-expressed genes (300):
FHL2, ANXA2P2, COL12A1, PDLIM4, ZNF736P9Y, DYNLT1, ANXA2, P3H4, LDAF1, WDR45B, NIPSNAP2, COL1A2, PIAS3, LAYN, FAP, AL513122.1, LRRC17, SDCBP, GPX8, TCTN3, TUSC3, FSTL1, LTBP2, ANXA5, BTG3,
CA9, TWSG1, DSTN, IFNGR2, ADAM9, CTF1, ADAMTS14, GALNT5, LTBP1, FBN1, JCAD, PARVA, TPI1, GLT8D2, FZD6, CTHRC1, PRSS12, GRSF1, DPCD, AP3S1, FRMD6, FKBP14, GAPDHP25, PIGF, SEPTIN11,
PSPHP1, MORN4, ZDHHC3, LOXL1, RRAS, ALDOA, ARMCX2, NCBP2, NREP, MOXD1, CFAP300, UBE2E3, SGCB, PPM1AP1, TMEM237, EDIL3, DDR2, PGAM1, GAPDH, DKK3, YIPF5, CLIP3, ANO4, CCDC80, FKBP9,
EFEMP2, FUT9, TPBG, SMAGP, PRAF2, RECK, KIRREL3, RNF7, ARMCX1, TMED3, ABHD17C, NID2, TMEM117, XXYLT1, ARPC1A, PAM, CDKN1A, VTA1, PCDHGA12, SOCS5, COL1A1, PFDN1, LOXL2, C8orf48, GALNT7,
TUBA1A, NTM, LPAR1, HRH1, ARMC9, PSPH, RAB34, PYGO1, NIPAL3, MARVELD1, HSD11B1L, COL6A1, MTX2, NEK6, PSMD10, ABHD12, PAPPA, PCDHGA11, MAP1A, PGAP4, SIX1, COL5A2, VDAC2, RP11-339B21.8, PIANP,
RCN2, MPV17, NALF1, S100A11, RRAGA, RP1-130H16.18, FBXL2, ALDH1L2, KITLG, RGMB, SYNPR, PLIN3, S100A10, PEA15, PXDN, ITGA2, TSEN34, NAV1, COL16A1, MANBAL, JKAMP, BDKRB2, PPIAP11, TSPAN3, UBTD1,
DEGS1, P3H3, TIMP2, PRRX2, CD248, PGK1, PCDH18, SNX7, SPARC, COPS4, MXRA7, CENPBD2P, SYT11, SRPX2, PALLD, ZNF215, PTPRR, RIN1, GDF5, FBXW9, FAIM2, TMEM165, PHETA2, APOBEC1, EPHB2,
FMN2, SHC3, MEAK7, GDPD2, LRRN4CL, PHAX, GEMIN8, SEMA3C, FZD7, ZNF584, OSCP1, SPRED3, RALB, PAMR1, RP11-353H3.1, DYNLT2B, REXO2, CHN1, MED10, CLIC1, SLC35E4, LEMD1, RPL23AP49, LRRC66, TMSB10,
C11orf87, COMMD8, CD320, PCDHGA6, KRT10, NUDT11, ZNF469, ANXA1, CAPG, GAS6, MXRA8, GAPDHP1, DNAI3, BZW2, BTBD10, TSPYL5, TXNP6, GYG1, SLC61A1, SMIM43, STN1, SERPINB6, SYNC, DCTN2, IKBIP,
SRI, LCTL, AKIP1, HDAC2, ING2, C9orf85, TSPAN5, AFAP1, SLC39A13, RPS27L, TLCD3A, PDE5A, RP11-579D7.8, FOXD1, CDC42EP5, PFN2, ULBP2, YWHAQ, CAPN2, NES, ARPC2, S100A6, SLC22A14, PIGS, EHD2,
RAC1, WDR54, TBX18, PPARG, UCHL1, VAMP3, RTL8B, CLIC4, DNAJC18, GGPS1, RPL7AP14, ACTBP7, TNC, RNF183, TNFRSF19, PRICKLE1, ZNF90P3, NLRP10, SRP14, SIX4, TENM4, PPIC, WNT5A, TRIM6-TRIM34, TPM2,
KCNK2, COL5A1, EGLN3, C14orf132, FAM114A1, JPT1, RTCA, NACAD, ARSJ, AP1S3, BBS7, MB21D2, DUSP18, SLC9A1, FBLIM1, ATP6V1D, FMN1, TMEM35A, RP11-288G3.3, CSTPP1, CDH13, FOXL1, DUSP12, ARL3, RARS1
